iron-sulfur cluster binding
Drosophila melanogaster, Gene Ontology annotations

Binding to an iron-sulfur cluster, a combination of iron and sulfur atoms.

Identifier: GO:0051536
Synonyms: Fe/S binding; iron sulfur cluster binding; iron sulphur cluster binding; iron-sulphur cluster binding
Parent terms: is a metal cluster binding
Child terms with annotated genes: 2 iron, 2 sulfur cluster binding (23); 3 iron, 4 sulfur cluster binding (1); 4 iron, 4 sulfur cluster binding (26)
Aspect: molecular function
Evidence codes: IBA biological aspect of ancestor; IDA direct assay; IEA electronic annotation; ISS sequence or structural similarity

Genes annotated directly (5):
- Nubp2 (NUBP iron-sulfur cluster assembly factor 2): enables, IEA; IBA
- Nubpl (NUBP iron-sulfur cluster assembly factor, mitochondrial): enables, IDA PMID:34950192; IEA
- CG33672 (uncharacterized protein): enables, IBA
- Nubp1 (NUBP iron-sulfur cluster assembly factor 1): enables, IEA; ISS; IBA
- mtDNA-helicase (mitochondrial DNA helicase): enables, IDA PMID:34950192

Genes annotated directly: enables, IEA (27):
AOX2, ND-20L, Etf-QO, CG6550, ry, CIAPIN1, SdhBL, SdhB, Elp3, MagR, Mocs1, IscU, AOX1, CG32500, CG6345, su(r), Fdx2, CG9674, ND-20, CG32857, AOX4, ND-75, AOX3, Fdx1, Las,
CG33502, CG13623

Further genes annotated to more specific terms (19):
- Irp-1B (Iron regulatory protein 1B)
- mAcon1 (Mitochondrial aconitase 1)
- CG3420 (uncharacterized protein)
- CG4199 (uncharacterized protein)
- Rtel1 (Regulator of telomere elongation helicase 1)
- Nthl1 (Nth-like DNA glycosylase 1)
- CG13126 (uncharacterized protein)
- Grx5 (Glutaredoxin 5)
- Cisd2 (CDGSH iron sulfur domain 2)
- nvd (neverland)
- ND-23 (NADH dehydrogenase (ubiquinone) 23 kDa subunit)
- CG10700 (uncharacterized protein)
- ND-51L1 (NADH dehydrogenase (ubiquinone) 51 kDa subunit-like 1)
- Irp-1A (Iron regulatory protein 1A)
- fh (frataxin)
- RFeSP (Rieske iron-sulfur protein)
- ND-51 (NADH dehydrogenase (ubiquinone) 51 kDa subunit)
- mAcon2 (Mitochondrial aconitase 2)
- ND-51L2 (NADH dehydrogenase (ubiquinone) 51 kDa subunit-like 2)
